# TG(22:5(4Z,7Z,10Z,13Z,16Z)/18:1(11Z)/20:4(8Z,11Z,14Z,17Z))

Organism: Homo sapiens
Source: Harmonizome dataset HMDB Metabolites of Enzymes
Set type: metabolite
Association: protein-metabolite associations by manual literature curation
Measurement: association by literature curation

Genes (34):
- DGAT2 (diacylglycerol O-acyltransferase 2)
- LIPC (lipase C, hepatic type)
- CPT1B (carnitine palmitoyltransferase 1B)
- CPT1A (carnitine palmitoyltransferase 1A)
- SLC27A1 (solute carrier family 27 member 1)
- MTTP (microsomal triglyceride transfer protein)
- LIPA (lipase A, lysosomal acid type)
- APOB (apolipoprotein B)
- LIPE (lipase E, hormone sensitive type)
- CD36 (CD36 molecule (CD36 blood group))
- PNLIPRP2 (pancreatic lipase related protein 2 (gene/pseudogene))
- PNPLA4 (patatin like domain 4, phospholipase and triacylglycerol lipase)
- PNLIP (pancreatic lipase)
- APOA5 (apolipoprotein A5)
- MOGAT3 (monoacylglycerol O-acyltransferase 3)
- CES1 (carboxylesterase 1)
- APOA1 (apolipoprotein A1)
- MOGAT1 (monoacylglycerol O-acyltransferase 1)
- MOGAT2 (monoacylglycerol O-acyltransferase 2)
- LPL (lipoprotein lipase)
- APOE (apolipoprotein E)
- PNPLA3 (patatin like domain 3, 1-acylglycerol-3-phosphate O-acyltransferase)
- CPT2 (carnitine palmitoyltransferase 2)
- LIPF (lipase F, gastric type)
- DGAT1 (diacylglycerol O-acyltransferase 1)
- APOC3 (apolipoprotein C3)
- CETP (cholesteryl ester transfer protein)
- APOA4 (apolipoprotein A4)
- MGLL (monoglyceride lipase)
- PLB1 (phospholipase B1)
- PNLIPRP1 (pancreatic lipase related protein 1)
- LIPG (lipase G, endothelial type)
- P4HB (prolyl 4-hydroxylase subunit beta)
- CEL (carboxyl ester lipase)

Link: http://www.hmdb.ca/metabolites/HMDB54984
